# abnormal primary cilium morphology

Organism: Mus musculus
Source: Mouse Genome Informatics, Mammalian Phenotype annotations of single-gene genotypes

any structural anomaly of a cilium found on many different cell types that is typically present in a single copy per cell; a primary cilium may have a variable array of axonemal microtubules and may or may not contain molecular motors

Genes whose perturbation gives this phenotype (26):
- Osbpl2 (oxysterol binding protein-like 2): Osbpl2<em1Cya>/Osbpl2<em1Cya> PMID:35041619
- Sdccag8 (serologically defined colon cancer antigen 8): Sdccag8<em1Lji>/Sdccag8<em1Lji> PMID:35503560; Sdccag8<em2Lji>/Sdccag8<em2Lji> PMID:35503560
- C2cd3 (C2 calcium-dependent domain containing 3): C2cd3<em1Brgm>/C2cd3<em1Brgm> PMID:34211969
- Cc2d2a (coiled-coil and C2 domain containing 2A): Cc2d2a<tm1Asw>/Cc2d2a<tm1Asw> PMID:24947469
- Bbs2 (Bardet-Biedl syndrome 2): Bbs2<tm1.1Huss>/Bbs2<tm1.1Huss> PMID:32620959
- Wdr11 (WD repeat domain 11): Wdr11<Gt(Ayu21-KBW205)Imeg>/Wdr11<Gt(Ayu21-KBW205)Imeg> PMID:29263200
- Cplane1 (ciliogenesis and planar polarity effector 1): Cplane1<b2b012Clo>/Cplane1<b2b012Clo> PMID:25877302
- Spry2 (sprouty RTK signaling antagonist 2): Spry2<tm1.1Mrt>/Spry2<tm1.1Mrt> PMID:34423857
- Dzip1 (DAZ interacting protein 1): Dzip1<tm1.1Blnw>/Dzip1<tm1.1Blnw> PMID:23955340
- Cilk1 (ciliogenesis associated kinase 1): Cilk1<tm1a(KOMP)Mbp>/Cilk1<tm1a(KOMP)Mbp> PMID:24853502; Cilk1<tm1.1Zfu>/Cilk1<tm1.1Zfu> PMID:28380258
- Npc1 (NPC intracellular cholesterol transporter 1): Npc1<m1N>/Npc1<m1N> PMID:28379564
- Cep55 (centrosomal protein 55): Cep55<em1.1Hyli>/Cep55<em1.1Hyli> PMID:33475699
- Tmem107 (transmembrane protein 107): Tmem107<tm1Lex>/Tmem107<tm1Lex> PMID:28954202
- Katnb1 (katanin p80 (WD40-containing) subunit B 1): Katnb1<tm1a(EUCOMM)Hmgu>/Katnb1<tm1a(EUCOMM)Hmgu> PMID:25521379
- Mks1 (MKS transition zone complex subunit 1): Mks1<krc>/Mks1<krc> PMID:19776033
- 4933427D14Rik (RIKEN cDNA 4933427D14 gene): 4933427D14Rik<tm1.1(KOMP)Vlcg>/4933427D14Rik<tm1.1(KOMP)Vlcg> PMID:34241634
- Dynll1 (dynein light chain LC8-type 1): Dynll1<Gt(EUCE0287d04)Hmgu>/Dynll1<Gt(EUCE0287d04)Hmgu> PMID:25294941
- Wdr62 (WD repeat domain 62): Wdr62<tm1.1Jfch>/Wdr62<tm1.1Jfch> PMID:31197141
- Ift140 (intraflagellar transport 140): Ift140<cauli>/Ift140<cauli> PMID:24009529
- Dyrk2 (dual-specificity tyrosine phosphorylation regulated kinase 2): Dyrk2<tm1.1Kyos>/Dyrk2<tm1.1Kyos> PMID:32758357
- Cep164 (centrosomal protein 164): Cep164<tm1a(EUCOMM)Wtsi>/Cep164<tm1a(EUCOMM)Wtsi> PMID:29244804
- Fuz (fuzzy planar cell polarity protein): Fuz<Gt(AN0439)Wtsi>/Fuz<Gt(AN0439)Wtsi> PMID:19877275
- Atmin (ATM interactor): Atmin<gpg6>/Atmin<gpg6> PMID:25294941
- Dync2i2 (dynein 2 intermediate chain 2): Dync2i2<tm1Blnw>/Dync2i2<tm1Blnw> PMID:28379358
- Arl2bp (ADP-ribosylation factor-like 2 binding protein): Arl2bp<em1Visu>/Arl2bp<em1Visu> PMID:31425546
- Pibf1 (progesterone immunomodulatory binding factor 1): Pibf1<tm1.1(KOMP)Vlcg>/Pibf1<tm1.1(KOMP)Vlcg> PMID:34241634

Further genes annotated to more specific terms (94):
Pkd2, Dync2h1, Ift56, Cep20, Pdzd7, Wdpcp, Rfx3, Ift88, Gpsm2, Wdr35, Foxj1, Ptk7, Dnah11, Pcdh15, Glis3, Tmprss3, Cimap3, Cct2, Ift38, Igf1r, Dync2li1, Ppp1r35, Tctn3, Ift57, Ttbk2,
Inpp5e, Intu, Cep78, Cep152, gpg3, Nek9, Pax8, Zic3, Chd7, Bbs4, Ift46, Cobl, Dnaaf2, Tctn1, Ush1g, Cdk20, Hsp90aa1, Tmem67, Pkhd1, Kif3b, Tmem216, Cetn2, Cpap, Ift172, Ift122,
Lztfl1, Wwtr1, Invs, Pcare, Rest, Cdh23, gpg1, Alms1, Myo6, Celsr1, Kif3a, Grxcr1, Cep290, Pkd1, Dll1, bpck, Agtpbp1, Ttll3, Noto, Spata7, Bbs1, B9d1, Mkks, Anks6, Tbx6,
Grxcr2, Ccdc40, Cx3cr1, Ift54, Tctn2, Gfy, Enkd1, Nphp3, Fgf10, Ttc8, Mbd4, Gorab, 2700049A03Rik, Cib2, Ccp110, Fam161a, Bicc1, Arhgap35, Clxn

Identifier: MP:0013203
Parent terms: is a abnormal cilium morphology
Child terms with annotated genes: abnormal motile primary cilium morphology (46); abnormal nonmotile primary cilium morphology (73)
